Dicarboxylic Aciduria
Homo sapiens, Harmonizome dataset DisGeNET Gene-Phenotype Associations

An increased concentration of dicarboxylic acid in the urine. (Human Phenotype Ontology, HP_0003215)

Link: https://www.disgenet.org/browser/0/1/0/C1856432
Set type: phenotype
Association: gene-phenotype associations curated from genetic association studies
Measurement: genetic association by data aggregation from genome-wide association and other genetic association studies

Genes (8):
- ACAD8 (acyl-CoA dehydrogenase family member 8)
- ACAD9 (acyl-CoA dehydrogenase family member 9)
- ACADL (acyl-CoA dehydrogenase long chain)
- ACADM (acyl-CoA dehydrogenase medium chain)
- ACADVL (acyl-CoA dehydrogenase very long chain)
- HADH (hydroxyacyl-CoA dehydrogenase)
- SLC25A20 (solute carrier family 25 member 20)
- SLC52A1 (solute carrier family 52 member 1)
